Organism: Rattus norvegicus
Source: Rat Genome Database disease ontology annotations
Evidence codes: ISO sequence orthology

Genes annotated directly (10):
- Pex26 (peroxisomal biogenesis factor 26): ISO from CTD PMID:12851857; ISO from ClinVar PMID:25741868
- Pex6 (peroxisomal biogenesis factor 6): ISO from ClinVar PMID:10408779; ISO from ClinVar PMID:11873320
- Gatad1 (GATA zinc finger domain containing 1): ISO from ClinVar PMID:19105186
- Pex10 (peroxisomal biogenesis factor 10): ISO from ClinVar PMID:10862081
- Pex1 (peroxisomal biogenesis factor 1): ISO from CTD; ISO from ClinVar PMID:10384394; ISO from ClinVar PMID:10447258
- Pex16 (peroxisomal biogenesis factor 16): ISO from ClinVar PMID:11890679
- Pex13 (peroxisomal biogenesis factor 13): ISO from ClinVar PMID:10332040
- Pex12 (peroxisomal biogenesis factor 12): ISO from ClinVar PMID:10527683
- Pex2 (peroxisomal biogenesis factor 2): ISO from CTD PMID:10528859; ISO from ClinVar PMID:10528859
- Pex7 (peroxisomal biogenesis factor 7): ISO from ClinVar PMID:17576681

Disease: infantile Refsum disease
A peroxisomal disease that is characterized by neurological impairment, intellectual disability, hepatosplenomegaly and ichthyosis and results from the accumulation of very long chain fatty acids and phytanic acid, secondary to mutation in the PEX genes.
Identifier: DOID:0050444
Synonyms: autosomal neonatal adrenoleukodystrophy; infantile form of phytanic acid storage disease; infantile phytanic acid storage disease; infantile Refsum's disease; Infantile Refsums Disease; NEONATAL ADRENOLEUCODYSTROPHY
Parent terms: is a Refsum disease; is a peroxisomal disease
